GO term: phospholipid transfer activity
Species: Escherichia coli K-12
Database: Gene Ontology annotations
Description: Removes a phospholipid from a membrane or a monolayer lipid particle, transports it through the aqueous phase while protected in a hydrophobic pocket, and brings it to an acceptor membrane or lipid particle.
Identifier: GO:0120014
Synonyms: phospholipid carrier activity
Parent terms: is a lipid transfer activity
Aspect: molecular function
Evidence codes: IBA biological aspect of ancestor; IDA direct assay

Genes annotated directly (4):
- mlaF (intermembrane phospholipid transport system, ATP binding subunit MlaF): enables, IDA PMID:33199922; IBA
- mlaD (intermembrane phospholipid transport system, substrate binding protein MlaD): enables, IDA PMID:33199922; IBA
- mlaB (intermembrane phospholipid transport system protein MlaB): enables, IDA PMID:33199922; IBA
- mlaE (intermembrane phospholipid transport system, integral membrane subunit MlaE): enables, IDA PMID:33199922
